Organism: Homo sapiens
Source: miEAA, miRWalk GO mature

microRNAs (11):
hsa-miR-124-3p, hsa-miR-128-3p, hsa-miR-16-5p, hsa-miR-18a-5p, hsa-miR-191-5p, hsa-miR-23b-3p, hsa-miR-331-3p, hsa-miR-484, hsa-miR-877-3p, hsa-miR-877-5p, hsa-miR-93-5p

microRNA set: GO0004430 1 phosphatidylinositol 4 kinase activity
